# NCI-H2373

Organism: Homo sapiens
Source: Harmonizome dataset Sanger Dependency Map Cancer Cell Line Proteomics
Set type: cell line
Association: gene-cell line associations by differential expression of genes across cell lines
Measurement: protein expression by mass spectrometry

cell line derived from lung (Klijn et al., Nat. Biotechnol., 2015)

Higher abundance (99):
ABCC6, ACO1, ACSL4, ACTN2, ACTN4, AHNAK2, ALDH1B1, ALPG, ANXA5, AP2A1, AP2B1, AP2M1, AP2S1, AP3B1, APIP, ARF6, ARL1, ARL8A, ARL8B, ARPC4, ATP8B1, BRI3, BZW1, CAPN2, CARS2,
CDC50A, CLIC4, CLTC, CORO1C, COX7A2L, CPNE3, CYFIP1, DCTD, DNAJB4, DNAJC13, ECI2, EEA1, EHD2, EZR, FLNC, FYCO1, GBE1, GNPDA1, HECTD1, HERC4, HSPB6, ILK, IQGAP1, KANK2, LACTB,
LIMA1, LIPA, LOC105373020, MACF1, MBLAC2, MFGE8, MGARP, MGLL, MME, MRS2, NAPA, NEK7, NPC1, PALM2AKAP2, PGRMC2, PI4K2A, PLAA, PRPS1, PYM1, RAB32, RAB7A, RAB8B, RIC8A, RMND1, RND3,
SAR1A, SCAMP1, SDCBP, SEC22B, SFI1, SFXN3, SH2D4A, SLC34A2, SPAST, STX4, STXBP3, TDRD5, TLN1, TLN2, TRIM23, TUBB6, TXNRD1, UAP1, UAP1L1, UBXN6, VAT1, VPS26A, VPS29, VPS35

Lower abundance (98):
HIPK2, FADS1, SART1, PVOP2, TONSL, NOM1, TMA16, FIP1L1, HAX1, NUS1, THUMPD3, SLC25A46, OSBPL2, CCDC59, KIF3B, KDM1B, YIPF1, INTS12, INCENP, NCALD, B4GALT4, TOX4, ZNF593, CENPC, SMARCD2,
MRPL1, RBM5, SMARCD1, TPR, RAB44, NPM1, GXYLT1, HELZ2, SCAF1, NCAPD3, RANGRF, SFXN1, PPM1D, WDHD1, HMGN2, QRICH1, GPX7, PPHLN1, MAEA, MYCBP, RBM47, MTX3, CBR4, BLOC1S5, PBRM1,
PIK3R1, LYAR, SIN3A, GPATCH4, TREX1, TXLNG, WTAP, RCOR1, MEAF6, RBM10, CNOT7, SAMD1, PRR12, RFXAP, SRRM2, SPN, ZNF24, PDS5B, ZC3H11A, WFIKKN2, GTF2B, AGR2, SLC19A1, POLDIP3, MARCKSL1,
BIRC5, CPSF4, WBP11, GTPBP1, RCC1, HYOU1, YRDC, NUP50, HNRNPAB, SPTY2D1, EHMT2, TPX2, RAI1, EML3, GMEB2, NUCLEOLIN, ACIN1, GTF3C1, CHDH, PAF1, FER1L4, HDAC1, RCC2

Link: https://cellmodelpassports.sanger.ac.uk/passports/SIDM00103
